resemble
Homo sapiens, Harmonizome dataset GeneRIF Biological Term Annotations

Set type: biological term
Association: gene-biological term associations from literature-supported statements describing functions of genes
Measurement: association by literature curation

Genes (47):
PIAS1, FOXP3, FLI1, PTGER4, ADAM33, XRCC5, LOXL2, ATF3, IFNA1, IL1B, CD207, SLC22A5, MAPT, PML, APP, EWSR1, ERVW-1, IFNAR2, DISP1, TCOF1, CHRM2, FGFR3, GAD2, NEDD9, MRGPRD,
IFNA8, BRCA1, SERPINB2, CFTR, RAF1, SPRED1, XRCC6, EXO1, NEWENTRY, IFNAR1, WLS, TRD, TGM5, RAD51, APC, IL17A, BARD1, HLA-DQB1, ERCC6, ERBB2, TRIM28, BRCA2
